Adipocytes
Mus musculus, miEAA, miRWalk Organs mature

microRNAs (7):
- mmu-miR-17-5p
- mmu-miR-204-5p
- mmu-miR-211-5p
- mmu-miR-29a-3p
- mmu-miR-29b-3p
- mmu-miR-29c-3p
- mmu-miR-448-3p
